Mpp10 complex
Aspergillus nidulans FGSC A4, Gene Ontology annotations

A protein complex that forms a subcomplex of the 90S preribosome. In S. cerevisiae, it is composed of Mpp10p, Imp3p and Imp4p.

Identifier: GO:0034457
Parent terms: is a nuclear protein-containing complex; part of nucleolus; part of 90S preribosome
Aspect: cellular component
Evidence codes: IBA biological aspect of ancestor; IEA electronic annotation

Genes annotated directly (3):
- ANIA_00647 (snoRNA-binding rRNA-processing protein IMP4): part of, IEA
- ANIA_04298 (rRNA-processing protein MPP10): part of, IBA; IEA
- ANIA_06171 (snoRNA-binding rRNA-processing protein IMP3): part of, IBA; IEA
